Organism: Homo sapiens
Source: Enrichr library Rummagene kinases
Set type: gene sets mined from supplementary tables of open-access papers
Resource: https://rummagene.com/

Genes (22):
EED, PCGF3, PCGF2, RBBP7, PHC2, RYBP, CBX2, CBX6, EZH2, PHC1, PHC3, EZH1, SUZ12, BMI1, CBX7, COMMD3-BMI1, RNF2, RBBP4, CBX4, RING1, YAF2, PCGF1

Gene list: PMC5295425-oncotarget-07-58203-s003.xlsx-Correlation EPHA7 PRC genes-Unnamed 1 EPHA7
Study: PMC5295425
